microRNA set: Pcgf6
Species: Mus musculus
Database: miEAA, TransmiR Transcription factors precursor

microRNAs (1):
mmu-mir-101c
